sodium ion homeostasis (GO:0055078)
Homo sapiens, miEAA, GO Annotations indirect mature

microRNAs (89):
- hsa-let-7c-5p
- hsa-miR-125b-5p
- hsa-miR-1270
- hsa-miR-1293
- hsa-miR-136-5p
- hsa-miR-16-5p
- hsa-miR-186-3p
- hsa-miR-190a-3p
- hsa-miR-211-3p
- hsa-miR-2355-3p
- hsa-miR-24-3p
- hsa-miR-26b-5p
- hsa-miR-30a-5p
- hsa-miR-3127-5p
- hsa-miR-3154
- hsa-miR-3185
- hsa-miR-329-3p
- hsa-miR-335-5p
- hsa-miR-362-3p
- hsa-miR-363-5p
- hsa-miR-3665
- hsa-miR-3941
- hsa-miR-4270
- hsa-miR-4286
- hsa-miR-4287
- hsa-miR-4329
- hsa-miR-433-3p
- hsa-miR-4441
- hsa-miR-4469
- hsa-miR-4483
- hsa-miR-4514
- hsa-miR-4524a-3p
- hsa-miR-4659a-3p
- hsa-miR-4659b-3p
- hsa-miR-4666b
- hsa-miR-4683
- hsa-miR-4685-3p
- hsa-miR-4690-5p
- hsa-miR-4692
- hsa-miR-4719
- hsa-miR-4736
- hsa-miR-4747-5p
- hsa-miR-4778-3p
- hsa-miR-4780
- hsa-miR-4781-3p
- hsa-miR-4789-5p
- hsa-miR-5011-3p
- hsa-miR-5011-5p
- hsa-miR-506-5p
- hsa-miR-515-5p
- hsa-miR-5196-5p
- hsa-miR-519e-5p
- hsa-miR-541-3p
- hsa-miR-5580-3p
- hsa-miR-5680
- hsa-miR-5702
- hsa-miR-603
- hsa-miR-6134
- hsa-miR-620
- hsa-miR-623
- hsa-miR-629-3p
- hsa-miR-6504-3p
- hsa-miR-654-5p
- hsa-miR-6745
- hsa-miR-6748-5p
- hsa-miR-6754-5p
- hsa-miR-6756-5p
- hsa-miR-6757-5p
- hsa-miR-676-3p
- hsa-miR-6766-5p
- hsa-miR-6769a-5p
- hsa-miR-6769b-5p
- hsa-miR-6780b-3p
- hsa-miR-6808-5p
- hsa-miR-6841-3p
- hsa-miR-6867-3p
- hsa-miR-6880-5p
- hsa-miR-6885-3p
- hsa-miR-6887-3p
- hsa-miR-6893-5p
- hsa-miR-7106-3p
- hsa-miR-7113-3p
- hsa-miR-7154-5p
- hsa-miR-7515
- hsa-miR-8485
- hsa-miR-935
- hsa-miR-937-5p
- hsa-miR-940
- hsa-miR-9500
